Organism: Xenopus tropicalis
Source: Alliance of Genome Resources disease annotations
Evidence codes: IEA electronic annotation

Associated genes (1):
- col2a1 (collagen, type II, alpha 1): implicated via orthology, IEA based on COL2A1 (Hsa)

Disease: multiple epiphyseal dysplasia with myopia and deafness
A syndrome characterized by typically mild epiphyseal dysplasia, progessive myopia, retinal thinning, crenated cataracts, conductive deafness and brachydactyly that has material basis in heterozygous mutation in the COL2A1 gene on chromosome 12q13.11.
Identifier: DOID:0111348
Synonyms: EDMMD; multiple epiphyseal dysplasia, Beighton type; multiple epiphyseal dysplasia-myopia-deafness syndrome; multiple epiphyseal dysplasia with myopia and conductive deafness
Parent terms: is a autosomal dominant disease; is a myopia; is a multiple epiphyseal dysplasia; is a syndrome; is a Conductive Hearing Loss
